# CARD9

Organism: Homo sapiens
Source: miEAA, NPInter precursor

microRNAs (2):
- hsa-mir-122
- hsa-mir-6838
